APEX1 (Homo sapiens): relations recorded in curated interaction databases (part 1 of 2)

APEX1 interacts with AASS (BioGRID) [PMID 28986522]; ABCB7 (BioGRID) [PMID 28986522]; ABCB9 (BioGRID) [PMID 28986522]; ABCC1 (BioGRID) [PMID 28986522]; ABCC10 (BioGRID) [PMID 28986522]; ABCE1 (BioGRID) [PMID 25659154]; ABHD14A-ACY1 (BioGRID) [PMID 28986522]; ABLIM3 (BioGRID) [PMID 28986522]; ABR (BioGRID) [PMID 28986522]; ABTB1 (BioGRID) [PMID 28986522]; ACADVL (BioGRID) [PMID 28986522]; ACAP2 (BioGRID) [PMID 28986522]; ACP7 (BioGRID) [PMID 28986522]; ACSF2 (BioGRID) [PMID 28986522]; ACSL1 (BioGRID) [PMID 28986522]; ACTB (BioGRID) [PMID 28986522]; ACTL6A (BioGRID) [PMID 28986522]; ACTN1 (BioGRID) [PMID 28986522]; ACTR1A (BioGRID) [PMID 28986522]; ACTR8 (BioGRID) [PMID 28986522]; ADAM10 (BioGRID) [PMID 28986522]; ADAM11 (BioGRID) [PMID 28986522]; ADAM8 (BioGRID) [PMID 28986522]; ADAMTS10 (BioGRID) [PMID 28986522]; ADAR (BioGRID) [PMID 28986522].
APEX1 interacts with ADAT1 (BioGRID) [PMID 28986522]; ADCY3 (BioGRID) [PMID 28986522]; ADGRB2 (BioGRID) [PMID 28986522]; ADPGK (BioGRID) [PMID 28986522]; AFF4 (BioGRID) [PMID 34079125]; AFG1L (BIND) [PMID 15674341]; AGL (BioGRID) [PMID 28986522]; AGPAT1 (BioGRID) [PMID 28986522]; AGR2 (BioGRID) [PMID 30575818]; AHCTF1 (BioGRID) [PMID 34079125]; AHI1 (BioGRID) [PMID 28986522]; AHNAK (BioGRID) [PMID 28986522]; AKAP12 (BIND) [PMID 15674341]; ALDH16A1 (BioGRID) [PMID 28986522]; ALDH8A1 (BIND) [PMID 15674341]; ALDOA (BioGRID) [PMID 28986522]; ALG13 (BioGRID) [PMID 28986522]; AMACR (BioGRID) [PMID 28986522]; AMOTL2 (BioGRID) [PMID 28986522]; AMY2A (BioGRID) [PMID 28986522]; AMY2B (BioGRID) [PMID 28986522]; ANAPC10 (BioGRID) [PMID 28986522]; ANAPC5 (BioGRID) [PMID 28986522]; ANKHD1 (BioGRID) [PMID 28986522]; ANKRD11 (BioGRID) [PMID 34079125].
APEX1 interacts with ANKRD46 (BioGRID) [PMID 28986522]; ANLN (BioGRID) [PMID 34079125]; ANP32A (BioGRID/HPRD) [PMID 12524539]; ANP32CP (HPRD) [PMID 12524539]; ANPEP (BioGRID) [PMID 28986522]; AP1B1 (BioGRID) [PMID 28986522]; AP1G2 (BioGRID) [PMID 28986522]; AP1M1 (BioGRID) [PMID 28986522]; AP2A2 (BioGRID) [PMID 28986522]; APAF1 (BioGRID) [PMID 28986522]; APEH (BioGRID) [PMID 28986522]; APP (BioGRID) [PMID 21832049, 28986522]; APTX (BioGRID) [PMID 28986522]; ARF6 (IntAct) [PMID 17353931]; ARHGAP11A (BioGRID) [PMID 28986522]; ARHGDIA (BioGRID) [PMID 28986522]; ARHGEF1 (BioGRID) [PMID 28986522]; ARHGEF28 (BioGRID) [PMID 28986522]; ARHGEF3 (BioGRID) [PMID 28986522]; ARID2 (BioGRID) [PMID 34079125]; ARID3A (IntAct/BioGRID) [PMID 24981860]; ARID3B (BioGRID) [PMID 24981860]; ARID4A (BioGRID) [PMID 28986522]; ARID4B (BioGRID) [PMID 34079125]; ARIH2 (BioGRID) [PMID 22863883].
APEX1 interacts with ARMC10 (BioGRID) [PMID 28986522]; ARMC5 (BioGRID) [PMID 28986522]; ARMCX6 (BioGRID) [PMID 28986522]; ARRB1 (BioGRID) [PMID 28986522]; ARRDC1 (BioGRID) [PMID 28986522]; ARSG (BioGRID) [PMID 28986522]; ASAH1 (BioGRID) [PMID 28986522]; ASB1 (BioGRID) [PMID 28986522]; ASCL2 (BioGRID) [PMID 20856196]; ASL (BioGRID) [PMID 28986522]; ASXL2 (BioGRID) [PMID 34079125]; ATAD5 (BioGRID) [PMID 34079125]; ATF2 (BioGRID) [PMID 28986522]; ATG7 (BioGRID) [PMID 28986522]; ATG9A (BioGRID) [PMID 28986522]; ATP13A1 (BioGRID) [PMID 28986522]; ATP13A2 (BioGRID) [PMID 28986522]; ATP2C1 (BioGRID) [PMID 28986522]; ATP5F1A (BioGRID) [PMID 28986522]; ATP6AP2 (BioGRID) [PMID 28986522]; ATP6V0A1 (BioGRID) [PMID 28986522]; ATP8B3 (BioGRID) [PMID 28986522]; ATXN3 (BioGRID) [PMID 28986522]; AURKA (BioGRID) [PMID 28986522]; B3GAT3 (BioGRID) [PMID 28986522].
APEX1 interacts with BAIAP3 (BioGRID) [PMID 28986522]; BANF1 (BioGRID) [PMID 28986522]; BAP1 (BioGRID) [PMID 35446349]; BASP1 (BioGRID) [PMID 28986522]; BAZ1A (BioGRID) [PMID 28986522, 34079125]; BAZ1B (BioGRID) [PMID 34079125]; BBS1 (BioGRID) [PMID 28986522]; BBX (BioGRID) [PMID 34079125]; BCAR1 (BioGRID) [PMID 28986522]; BCAS3 (BioGRID) [PMID 28986522]; BCAS4 (BioGRID) [PMID 28986522]; BCL6 (BioGRID) [PMID 28986522]; BCORL1 (BioGRID) [PMID 34079125]; BLM (BioGRID) [PMID 34079125]; BMERB1 (BioGRID) [PMID 28986522]; BMP2K (BioGRID) [PMID 28986522]; BMS1 (BioGRID) [PMID 34079125]; BPHL (BioGRID) [PMID 28986522]; BPTF (BioGRID) [PMID 34079125]; BRCA1 (BioGRID) [PMID 26831064, 34079125]; BRCA2 (BioGRID) [PMID 34079125]; BRD2 (BIND/BioGRID) [PMID 15674341, 34079125]; BRD3 (BioGRID) [PMID 28986522, 34079125]; BRD4 (BioGRID) [PMID 32416067]; BRD8 (BioGRID) [PMID 28986522].
APEX1 interacts with BRF1 (BioGRID) [PMID 28986522]; BRIP1 (BioGRID) [PMID 34079125]; BRWD1 (BioGRID) [PMID 28986522]; BSG (BioGRID) [PMID 34709727]; BTBD10 (BioGRID) [PMID 28986522]; BTRC (BioGRID) [PMID 28986522, 36045416]; BUB3 (BioGRID) [PMID 26344197]; BUD13 (BioGRID) [PMID 28986522]; BUD23 (BioGRID) [PMID 28986522]; BZW2 (BioGRID) [PMID 28986522]; C11orf24 (BioGRID) [PMID 28986522]; C17orf49 (BioGRID) [PMID 34079125]; C19orf25 (BioGRID) [PMID 28986522]; C19orf53 (BioGRID) [PMID 28986522]; C1orf198 (BioGRID) [PMID 28986522]; C1orf43 (BioGRID) [PMID 28986522]; C1orf52 (BioGRID) [PMID 34079125]; C8orf82 (BioGRID) [PMID 28986522]; CACTIN (BioGRID) [PMID 34079125]; CAGE1 (BIND) [PMID 15674341]; CALM1 (BioGRID) [PMID 28986522]; CALM2 (BioGRID) [PMID 28986522]; CALM3 (BioGRID) [PMID 28986522]; CAMK2G (BioGRID) [PMID 28986522]; CAP2 (BioGRID) [PMID 28986522].
APEX1 interacts with CAPG (BioGRID) [PMID 28986522]; CAPNS1 (BioGRID) [PMID 22863883, 28986522]; CASK (BioGRID) [PMID 28986522]; CASKIN2 (BioGRID) [PMID 28986522]; CASZ1 (BioGRID) [PMID 34079125]; CBFA2T2 (BioGRID) [PMID 28986522]; CBX2 (BioGRID) [PMID 34079125]; CBX8 (BioGRID) [PMID 34079125]; CC2D1A (BioGRID) [PMID 28986522]; CCAR1 (BioGRID) [PMID 34079125]; CCDC124 (BioGRID) [PMID 22863883]; CCDC28B (BioGRID) [PMID 28986522]; CCDC66 (BioGRID) [PMID 28986522]; CCN2 (BIND) [PMID 15674341]; CCNA1 (IntAct) [PMID 17353931]; CCSAP (BioGRID) [PMID 28986522]; CCT7 (BioGRID) [PMID 28986522]; CD274 (BioGRID) [PMID 32941674]; CD44 (BioGRID) [PMID 28986522]; CDC37 (BioGRID) [PMID 28986522]; CDC42 (BioGRID) [PMID 31478661]; CDCA2 (BioGRID) [PMID 34079125]; CDCA3 (BioGRID) [PMID 28986522]; CDCA7 (BioGRID) [PMID 28986522]; CDCA8 (BioGRID) [PMID 34079125].
APEX1 interacts with CDIN1 (BioGRID) [PMID 28986522]; CDK11A (BioGRID) [PMID 28986522, 34079125]; CDK13 (BioGRID) [PMID 28986522]; CDK2AP1 (BioGRID) [PMID 28986522]; CDKN1A (BIND) [PMID 15674341]; CEBPZ (BioGRID) [PMID 28986522, 34079125]; CENPA (BioGRID) [PMID 28986522]; CENPC (BioGRID) [PMID 34079125]; CENPF (BioGRID) [PMID 34079125]; CENPK (BioGRID) [PMID 28986522]; CENPT (BioGRID) [PMID 28986522]; CEP131 (BioGRID) [PMID 28986522]; CEP162 (BioGRID) [PMID 28986522]; CEP290 (BioGRID) [PMID 28986522]; CEP57L1 (BioGRID) [PMID 28986522]; CEP85L (BioGRID) [PMID 28986522]; CERCAM (BioGRID) [PMID 28986522]; CFAP74 (BioGRID) [PMID 26186194, 33961781]; CFL2 (BioGRID) [PMID 28986522]; CGAS (BIND) [PMID 15674341]; CGGBP1 (BioGRID) [PMID 26344197]; CHAF1A (BioGRID) [PMID 34079125]; CHAMP1 (BioGRID) [PMID 34079125]; CHCHD7 (BioGRID) [PMID 28986522]; CHD4 (BioGRID) [PMID 28986522].
APEX1 interacts with CHD7 (BioGRID) [PMID 34079125]; CHD9 (BioGRID) [PMID 28986522]; CHFR (BioGRID) [PMID 28986522]; CHTF18 (BioGRID) [PMID 28986522]; CIAO3 (BioGRID) [PMID 28986522]; CIRBP (BioGRID) [PMID 28986522]; CITED2 (BIND) [PMID 15674341]; CIZ1 (BioGRID) [PMID 28986522, 34079125]; CKS1BP3 (BioGRID) [PMID 28986522]; CLCN3 (BioGRID) [PMID 28986522]; CLDND1 (BioGRID) [PMID 28986522]; CLEC16A (BioGRID) [PMID 28986522]; CLIP2 (BioGRID) [PMID 28986522]; CLK3 (BioGRID) [PMID 28986522]; CLPB (BioGRID) [PMID 28986522]; CLSTN3 (BioGRID) [PMID 28986522]; CLTCL1 (BioGRID) [PMID 28986522]; CLVS2 (BioGRID) [PMID 26344197]; CMTR1 (BioGRID) [PMID 34079125]; CNN2 (BioGRID) [PMID 28986522]; CNOT3 (BioGRID) [PMID 28986522]; CNR1 (BIND) [PMID 15674341]; CNTROB (BioGRID) [PMID 28986522]; COIL (BioGRID) [PMID 34079125]; COMTD1 (BioGRID) [PMID 28986522].
APEX1 interacts with COPS3 (BioGRID) [PMID 28986522]; COPZ1 (BioGRID) [PMID 28986522]; COQ7 (BioGRID) [PMID 28986522]; CPD (BioGRID) [PMID 28986522]; CPNE1 (BioGRID) [PMID 28986522]; CPNE8 (BioGRID) [PMID 28986522]; CPSF6 (BioGRID) [PMID 28986522]; CRBN (BioGRID) [PMID 28986522]; CREBZF (BioGRID) [PMID 28986522]; CRIPT (BioGRID) [PMID 28986522]; CSNK1D (BioGRID) [PMID 28986522]; CSNK1G2 (BioGRID) [PMID 28986522]; CSNK2A1 (HPRD) [PMID 10023679]; CSPG4P10 (BioGRID) [PMID 28986522]; CST1 (BioGRID) [PMID 36369321]; CTDNEP1 (BioGRID) [PMID 28986522]; CTDP1 (BioGRID) [PMID 28986522]; CTDSP2 (BioGRID) [PMID 28986522]; CTDSPL2 (BioGRID) [PMID 28986522, 34079125]; CTSB (BioGRID) [PMID 28986522]; CTSD (BioGRID) [PMID 28986522]; CTTN (BioGRID) [PMID 28986522]; CUL2 (BioGRID) [PMID 28986522]; CUX1 (BioGRID) [PMID 34079125]; CWF19L2 (BioGRID) [PMID 34079125].
APEX1 interacts with CYTH1 (BioGRID) [PMID 28986522]; CYTH2 (BioGRID) [PMID 28986522]; CYTH3 (BioGRID) [PMID 28986522]; DAB2 (BioGRID) [PMID 28986522]; DACH1 (BioGRID) [PMID 34079125]; DALRD3 (BioGRID) [PMID 28986522]; DAPK3 (BioGRID) [PMID 28986522]; DAXX (BioGRID) [PMID 28986522]; DBF4B (BioGRID) [PMID 28986522]; DBNL (BioGRID) [PMID 28986522]; DCLK2 (BioGRID) [PMID 28986522]; DCTN1 (BioGRID/HPRD) [PMID 9361024, 28986522]; DCTPP1 (BioGRID) [PMID 28986522]; DCXR (BioGRID) [PMID 28986522]; DDAH1 (BioGRID) [PMID 28986522]; DDB1 (BioGRID) [PMID 26344197]; DDR1-DT (BioGRID) [PMID 28986522]; DDX10 (BioGRID) [PMID 34079125]; DDX23 (BioGRID) [PMID 28986522]; DDX27 (BioGRID) [PMID 34079125]; DDX31 (BioGRID) [PMID 34079125]; DDX3X (BioGRID) [PMID 28986522]; DDX49 (BioGRID) [PMID 34079125]; DDX5 (BioGRID) [PMID 28986522]; DDX50 (BioGRID) [PMID 34079125].
APEX1 interacts with DDX54 (BioGRID) [PMID 34079125]; DDX56 (BioGRID) [PMID 34079125]; DDX59 (BioGRID) [PMID 28986522]; DEK (BioGRID) [PMID 28986522]; DENND10 (BioGRID) [PMID 28986522]; DHX16 (BioGRID) [PMID 28986522, 34079125]; DHX29 (BioGRID) [PMID 28986522]; DHX36 (BioGRID) [PMID 28986522]; DIDO1 (BioGRID) [PMID 28986522, 34079125]; DIP2A (BioGRID) [PMID 28986522]; DIP2B (BioGRID) [PMID 28986522]; DKC1 (BioGRID) [PMID 28986522]; DMBT1 (BioGRID) [PMID 28986522]; DNAH14 (BioGRID) [PMID 28986522]; DNAJB6 (BioGRID) [PMID 28986522]; DNAJC10 (BioGRID) [PMID 28986522]; DNAJC4 (BioGRID) [PMID 28986522]; DNAJC8 (BioGRID) [PMID 34079125]; DNASE2 (BioGRID) [PMID 28986522]; DNM1L (BioGRID) [PMID 28986522]; DNMT1 (BioGRID) [PMID 28986522, 34079125]; DNMT3B (BioGRID) [PMID 28986522]; DNTTIP2 (BioGRID) [PMID 34079125]; DOCK9 (BioGRID) [PMID 28986522]; DOT1L (BioGRID) [PMID 34079125].
APEX1 interacts with DPAGT1 (BioGRID) [PMID 28986522]; DPH1 (BioGRID) [PMID 28986522]; DPP3 (BioGRID) [PMID 28986522]; DR1 (BioGRID) [PMID 34079125]; DROSHA (BioGRID) [PMID 28986522]; DTWD2 (BioGRID) [PMID 28986522]; DTX3 (BioGRID) [PMID 28986522]; DUSP14 (BioGRID) [PMID 28986522]; DUSP23 (BioGRID) [PMID 28986522]; DXO (BioGRID) [PMID 28986522]; DYNC1I2 (BioGRID) [PMID 28986522]; E2F7 (BioGRID) [PMID 28986522]; EBAG9 (BioGRID) [PMID 28986522]; EBNA1BP2 (BioGRID) [PMID 34079125]; ECSIT (BioGRID) [PMID 28986522]; EEF1A1 (BIND/IntAct) [PMID 15674341, 20808282]; EEF1D (BioGRID) [PMID 28986522]; EEF2 (IntAct) [PMID 20808282]; EFTUD2 (BioGRID) [PMID 28515276]; EGF (BioGRID) [PMID 28986522]; EGFR (IntAct/BioGRID) [PMID 24780295, 28065597]; EHMT1 (BioGRID) [PMID 34079125]; EIF1B (IntAct) [PMID 17353931]; EIF2A (BioGRID) [PMID 28986522]; EIF2B5 (BioGRID) [PMID 28986522].
APEX1 interacts with EIF3B (BioGRID) [PMID 28986522]; EIF3K (BioGRID) [PMID 28986522]; EIF4A2 (BioGRID) [PMID 28986522]; EIF4G1 (BioGRID) [PMID 28986522]; EIF4G3 (BioGRID) [PMID 28986522]; EIF5 (BioGRID) [PMID 28986522]; EIF6 (IntAct) [PMID 17353931]; ELF2 (BioGRID) [PMID 34079125]; ELMOD3 (BioGRID) [PMID 28986522]; ELOA (BioGRID) [PMID 34079125]; ELOC (BioGRID) [PMID 22863883]; ELOVL1 (BioGRID) [PMID 28986522]; EMC4 (BioGRID) [PMID 28986522]; EMD (BioGRID) [PMID 28986522]; EMSY (BioGRID) [PMID 28986522]; ENDOV (BioGRID) [PMID 28986522]; ENKD1 (BioGRID) [PMID 28986522]; ENO3 (BioGRID) [PMID 28986522]; ENY2 (BioGRID) [PMID 28986522]; EP300 (IntAct/BioGRID/HPRD) [PMID 14633989, 19934257, 20808282, 20856196, 30110629]; EP400 (BioGRID) [PMID 34079125]; EPB41L2 (BioGRID) [PMID 28986522]; EPB41L5 (BioGRID) [PMID 28986522]; EPG5 (BioGRID) [PMID 28986522]; EPHB4 (BioGRID) [PMID 28986522].
APEX1 interacts with EPS15L1 (BioGRID) [PMID 28986522]; EPS8L2 (BioGRID) [PMID 28986522]; ERBB2 (BioGRID) [PMID 28986522]; ERC1 (BioGRID) [PMID 28986522]; ERCC5 (BioGRID) [PMID 34079125]; ERG (BioGRID) [PMID 28986522]; ERGIC3 (BioGRID) [PMID 28986522]; ESR1 (IntAct/BioGRID) [PMID 31527615]; ESR2 (BioGRID) [PMID 29509190]; EWSR1 (BioGRID) [PMID 28986522]; EXD2 (BioGRID) [PMID 28986522]; EXOC7 (BioGRID) [PMID 28986522]; EXOSC9 (BioGRID) [PMID 28986522, 34079125]; EZR (BIND) [PMID 15674341]; FAAP24 (BioGRID) [PMID 28986522]; FAM120AOS (BioGRID) [PMID 28986522]; FAM169A (BioGRID) [PMID 34079125]; FAM184A (BioGRID) [PMID 28986522]; FAM193A (BioGRID) [PMID 28986522]; FAM210A (BioGRID) [PMID 28986522]; FAM32A (BioGRID) [PMID 34079125]; FAM3A (BioGRID) [PMID 28986522]; FAM50A (BioGRID) [PMID 34079125]; FAM86JP (BioGRID) [PMID 28986522]; FAN1 (BioGRID) [PMID 28986522].
APEX1 interacts with FANCI (BioGRID) [PMID 28986522]; FBH1 (BioGRID) [PMID 28986522]; FBXL6 (BioGRID) [PMID 28986522]; FBXO21 (BioGRID) [PMID 28986522]; FBXO7 (BioGRID) [PMID 27503909]; FCGR2A (IntAct/BioGRID) [PMID 26186194, 28514442, 33961781]; FCHO1 (BioGRID) [PMID 28986522]; FEN1 (BioGRID/HPRD) [PMID 11601988]; FERMT2 (BioGRID) [PMID 28986522]; FGFR1 (BioGRID) [PMID 28986522]; FIBCD1 (BioGRID) [PMID 28986522]; FILIP1L (BioGRID) [PMID 28986522]; FKBP1A (BioGRID) [PMID 28986522]; FLAD1 (BioGRID) [PMID 28986522]; FLII (BioGRID) [PMID 28986522]; FLOT1 (BioGRID) [PMID 28986522]; FLOT2 (BioGRID) [PMID 28986522]; FLYWCH2 (BioGRID) [PMID 28986522]; FOSB (BioGRID) [PMID 28986522]; FOXC1 (BioGRID) [PMID 34079125, 34551306]; FOXJ3 (BioGRID) [PMID 28986522]; FOXK1 (BioGRID) [PMID 34079125]; FOXO3 (BIND) [PMID 15674341]; FOXP4 (BIND) [PMID 15674341]; FTSJ1 (BioGRID) [PMID 28986522].
APEX1 interacts with FTSJ3 (BioGRID) [PMID 34079125]; FUZ (BioGRID) [PMID 28986522]; FYTTD1 (BioGRID) [PMID 28986522]; FZR1 (BioGRID) [PMID 28986522]; G3BP1 (BioGRID) [PMID 26777405]; GAB1 (BioGRID) [PMID 28986522]; GABARAPL1 (BioGRID) [PMID 28986522]; GADD45A (BioGRID) [PMID 23485469]; GAGE13 (BioGRID) [PMID 28986522]; GAPVD1 (BioGRID) [PMID 28986522]; GAS5 (BioGRID) [PMID 28986522]; GATC (BioGRID) [PMID 28986522]; GATD1 (BioGRID) [PMID 28986522]; GCFC2 (BioGRID) [PMID 28986522]; GCLC (BioGRID) [PMID 28986522]; GIGYF2 (BioGRID) [PMID 28986522]; GIT1 (BioGRID) [PMID 28986522]; GJA1 (BIND) [PMID 15674341]; GLB1L2 (BioGRID) [PMID 28986522]; GLIDR (BioGRID) [PMID 28986522]; GLYR1 (BioGRID) [PMID 34079125]; GMEB2 (BioGRID) [PMID 34079125]; GNAI2 (BioGRID) [PMID 28986522]; GNB2 (BioGRID) [PMID 28986522]; GNL2 (BioGRID) [PMID 34079125].
APEX1 interacts with GNL3 (BioGRID) [PMID 34079125]; GNL3L (BioGRID) [PMID 34079125]; GOLGA2P10 (BioGRID) [PMID 28986522]; GOLGA7 (BioGRID) [PMID 28986522]; GOLM2 (BioGRID) [PMID 28986522]; GORASP1 (BioGRID) [PMID 28986522]; GOSR1 (BioGRID) [PMID 28986522]; GP1BA (BioGRID) [PMID 28986522]; GP6 (BioGRID) [PMID 28986522]; GPATCH4 (BioGRID) [PMID 28986522, 34079125]; GPR89A (BioGRID) [PMID 28986522]; GPR89B (BioGRID) [PMID 28986522]; GPRASP1 (BioGRID) [PMID 28986522]; GREB1L (BioGRID) [PMID 28986522]; GSDME (BioGRID) [PMID 28986522]; GSE1 (BioGRID) [PMID 28986522]; GSK3B (BioGRID) [PMID 30711629]; GTF2E2 (BioGRID) [PMID 28986522]; GTF2F1 (BioGRID) [PMID 34079125]; GTF2F2 (BioGRID) [PMID 34079125]; GTF2IRD2B (BioGRID) [PMID 28986522]; GTF3C1 (BioGRID) [PMID 34079125]; GTPBP3 (BioGRID) [PMID 28986522]; GTPBP4 (BioGRID) [PMID 34079125]; GZMA (BioGRID/HPRD) [PMID 12524539, 17008916].
APEX1 interacts with GZMK (BioGRID) [PMID 17008916]; H19 (BioGRID) [PMID 28986522]; H2AC6 (BIND) [PMID 15674341]; H2AZ1 (BioGRID) [PMID 34079125]; H2BC11 (BIND) [PMID 15674341]; H2BC13 (BIND) [PMID 15674341]; H2BC17 (BioGRID) [PMID 34079125]; H3C1 (BioGRID) [PMID 36089195]; H3C10 (BioGRID) [PMID 36089195]; H3C11 (BioGRID) [PMID 36089195]; H3C12 (BioGRID) [PMID 36089195]; H3C2 (BioGRID) [PMID 36089195]; H3C3 (BioGRID) [PMID 36089195]; H3C4 (BioGRID) [PMID 36089195]; H3C6 (BioGRID) [PMID 36089195]; H3C7 (BioGRID) [PMID 36089195]; H3C8 (BioGRID) [PMID 36089195]; H4C15 (BioGRID) [PMID 28986522]; HACL1 (BioGRID) [PMID 28986522]; HAUS8 (BioGRID) [PMID 28986522]; HBS1L (BioGRID) [PMID 28986522]; HCG18 (BioGRID) [PMID 28986522]; HDAC1 (BioGRID/HPRD) [PMID 14633989, 28986522]; HDAC2 (BioGRID) [PMID 14633989]; HDAC3 (BioGRID) [PMID 14633989].
APEX1 interacts with HDAC4 (BioGRID) [PMID 28986522]; HDAC6 (BioGRID) [PMID 28986522]; HDGF (BioGRID) [PMID 34079125]; HDGFL2 (BioGRID) [PMID 34079125]; HEATR1 (BioGRID) [PMID 34079125]; HELLS (BioGRID) [PMID 28986522, 34079125]; HERC4 (BioGRID) [PMID 28986522]; HEXA (BioGRID) [PMID 28986522]; HIC2 (BioGRID) [PMID 28986522]; HIF1A (BioGRID/HPRD) [PMID 10594042]; HIVEP1 (BioGRID) [PMID 28986522, 34079125]; HK1 (BioGRID) [PMID 28986522]; HLA-A (BIND) [PMID 15674341]; HLA-B (IntAct) [PMID 17353931]; HMGA1 (IntAct/BioGRID) [PMID 18850631]; HMGA2 (BioGRID) [PMID 18850631]; HMGB1 (IntAct) [PMID 17803946]; HMGB2 (HPRD) [PMID 12524539]; HMGN1 (BioGRID) [PMID 28986522]; HMGN2 (BioGRID) [PMID 34079125]; HNRNPA1 (BioGRID) [PMID 28986522]; HNRNPC (BioGRID) [PMID 28986522, 34079125]; HNRNPF (BioGRID) [PMID 28986522]; HNRNPH1 (BioGRID) [PMID 28986522]; HNRNPK (BioGRID) [PMID 22863883].
APEX1 interacts with HNRNPL (BioGRID/HPRD) [PMID 11809897, 28986522]; HNRNPLL (BioGRID) [PMID 28986522]; HNRNPR (IntAct) [PMID 20808282]; HNRNPU (BioGRID) [PMID 28986522]; HNRNPUL1 (BioGRID) [PMID 22863883]; HOMER3 (BioGRID) [PMID 28986522]; HOXC13 (IntAct/BioGRID) [PMID 20211142]; HP1BP3 (BioGRID) [PMID 34079125]; HSD17B4 (BioGRID) [PMID 28986522]; HSPA12A (BioGRID) [PMID 28986522]; HSPA1A (IntAct/BioGRID/HPRD) [PMID 10629618, 11133992, 20808282, 32687490]; HSPA1B (IntAct/BioGRID/HPRD) [PMID 10629618, 11133992, 20808282, 32687490]; HSPA7 (BioGRID) [PMID 32687490]; HSPA8 (BioGRID) [PMID 32687490]; IARS1 (BioGRID) [PMID 28986522]; ICAM5 (BioGRID) [PMID 28986522]; ICMT (BioGRID) [PMID 28986522]; IDH3G (BioGRID) [PMID 28986522]; IFNAR2 (BioGRID) [PMID 28986522]; IFT74 (BioGRID) [PMID 28986522]; IFT80 (BioGRID) [PMID 28986522]; IK (BioGRID) [PMID 34079125]; IKZF2 (BioGRID) [PMID 28986522]; ILF2 (IntAct) [PMID 20808282]; ILF3 (IntAct) [PMID 20808282].
APEX1 interacts with ILK (BioGRID) [PMID 28986522]; IMP4 (BioGRID) [PMID 28986522]; INCENP (BioGRID) [PMID 34079125]; INO80 (BioGRID) [PMID 28986522]; INSYN2A (BioGRID) [PMID 28986522]; INTS11 (BioGRID) [PMID 28986522]; INTS13 (BioGRID) [PMID 28986522]; IPO4 (BioGRID) [PMID 28986522]; IQCN (BioGRID) [PMID 28986522]; IQSEC2 (BioGRID) [PMID 28986522]; IRF3 (BioGRID) [PMID 28986522]; ISY1 (BioGRID) [PMID 28986522]; ISY1-RAB43 (BioGRID) [PMID 28986522]; ITGB4 (BioGRID) [PMID 28986522]; ITPA (BioGRID) [PMID 28986522]; ITPR3 (BIND) [PMID 15674341]; ITSN1 (BioGRID) [PMID 28986522]; IWS1 (BioGRID) [PMID 34079125]; JAM3 (BioGRID) [PMID 28986522]; JPT1 (BioGRID) [PMID 28986522]; JTB (BioGRID) [PMID 28986522]; JUN (IntAct/BioGRID) [PMID 25609649, 34079125]; JUP (BioGRID) [PMID 27684187]; KANSL2 (BioGRID) [PMID 28986522]; KAT6A (BioGRID) [PMID 34079125].
APEX1 interacts with KAT7 (BioGRID) [PMID 28986522]; KDM4C (IntAct/BioGRID) [PMID 24981860]; KHDC4 (BioGRID) [PMID 28986522]; KIAA1143 (BioGRID) [PMID 34079125]; KIAA1191 (BioGRID) [PMID 28986522]; KIF11 (BioGRID) [PMID 28986522]; KIF13A (BioGRID) [PMID 28986522]; KIF18B (BioGRID) [PMID 34079125]; KIF20B (BioGRID) [PMID 34079125]; KIF22 (BioGRID) [PMID 34079125]; KIF23 (BioGRID) [PMID 34079125]; KIFC3 (BioGRID) [PMID 28986522]; KLC1 (BioGRID) [PMID 28986522]; KLC2 (BioGRID) [PMID 28986522]; KLC4 (BioGRID) [PMID 28986522]; KLHDC2 (BioGRID) [PMID 28986522]; KLHL2 (BioGRID) [PMID 28986522]; KLHL36 (IntAct/BioGRID) [PMID 26186194, 28514442, 33961781]; KMT2A (BioGRID) [PMID 34079125]; KMT2B (BioGRID) [PMID 34079125]; KNOP1 (BioGRID) [PMID 34079125]; KPNA1 (BioGRID) [PMID 28986522]; KPNA3 (BioGRID) [PMID 26186194]; KREMEN2 (BioGRID) [PMID 28986522]; KRI1 (BioGRID) [PMID 34079125].
APEX1 interacts with KRT7 (BioGRID) [PMID 28986522]; KRT8 (BioGRID) [PMID 19188445]; KTN1 (BioGRID) [PMID 28986522]; L3MBTL3 (BioGRID) [PMID 28986522]; LAMA4 (BIND) [PMID 15674341]; LAMC3 (BioGRID) [PMID 28986522]; LARP4 (BioGRID) [PMID 28986522]; LARS1 (BioGRID) [PMID 28986522]; LAS1L (BioGRID) [PMID 34079125]; LATS1 (BioGRID) [PMID 35941108]; LCOR (BioGRID) [PMID 34079125]; LDLRAD4 (BioGRID) [PMID 28986522]; LENG8 (BioGRID) [PMID 34079125]; LGALS1 (BioGRID) [PMID 22863883]; LIG1 (BioGRID) [PMID 34079125]; LIG3 (BioGRID) [PMID 34079125]; LIG4 (BioGRID) [PMID 28986522]; LIMCH1 (BioGRID) [PMID 28986522]; LIN54 (BioGRID) [PMID 28986522]; LINC01554 (BioGRID) [PMID 30809309]; LINS1 (BioGRID) [PMID 28986522]; LMBR1 (BioGRID) [PMID 28986522]; LONRF3 (BioGRID) [PMID 28986522]; LPCAT1 (BioGRID) [PMID 28986522]; LRRC37A3 (BioGRID) [PMID 28986522].
APEX1 interacts with LRRC41 (BioGRID) [PMID 28986522]; LRRK2 (IntAct) [PMID 31046837]; LSM14A (BioGRID) [PMID 28986522]; LTB4R (BioGRID) [PMID 28986522]; LTBP3 (BioGRID) [PMID 28986522]; LTBP4 (BioGRID) [PMID 28986522]; LY6S-AS1 (BioGRID) [PMID 28986522]; LYAR (BioGRID) [PMID 34079125]; LZTFL1 (BioGRID) [PMID 28986522]; MACROH2A1 (BioGRID) [PMID 34079125]; MAD1L1 (BioGRID) [PMID 28986522]; MADD (BioGRID) [PMID 28986522]; MAF1 (BioGRID) [PMID 28986522]; MAFF (BioGRID) [PMID 28986522]; MALT1 (BioGRID) [PMID 28986522]; MANBA (BioGRID) [PMID 28986522]; MAP2K3 (BioGRID) [PMID 28986522]; MAP2K4 (BioGRID) [PMID 28986522]; MAP3K7 (BIND/IntAct/BioGRID) [PMID 15674341, 32707033]; MAP7 (BioGRID) [PMID 28986522]; MAP7D1 (BioGRID) [PMID 28986522]; MAPK3 (BioGRID) [PMID 28986522]; MAPK7 (BioGRID) [PMID 28986522]; MAPRE2 (BioGRID) [PMID 28986522]; MAPT (IntAct/BioGRID) [PMID 26269332, 35063084, 36634849].
APEX1 interacts with MARK2 (BioGRID) [PMID 28986522]; MARK3 (BioGRID) [PMID 28986522]; MATR3 (BioGRID) [PMID 28986522]; MAU2 (BioGRID) [PMID 28986522]; MAZ (BioGRID) [PMID 34079125]; MBD1 (BioGRID) [PMID 28986522]; MBIP (BioGRID) [PMID 28986522]; MBOAT7 (BioGRID) [PMID 28986522]; MCC (IntAct) [PMID 17353931]; MCF2L (BioGRID) [PMID 28986522]; MCL1 (BioGRID) [PMID 20829524]; MCM2 (IntAct) [PMID 20808282]; MCM3 (IntAct) [PMID 20808282]; MCM4 (IntAct) [PMID 20808282]; MCM5 (IntAct) [PMID 20808282]; MCM6 (IntAct) [PMID 20808282]; MCM7 (IntAct) [PMID 20808282]; MDFI (BIND) [PMID 15674341]; MDM2 (BioGRID) [PMID 19219073, 28986522]; MDM4 (BioGRID) [PMID 28986522]; ME1 (BIND) [PMID 15674341]; MECOM (BioGRID) [PMID 28986522]; MECP2 (BioGRID) [PMID 34079125]; MED15 (BioGRID) [PMID 28986522]; MED26 (BioGRID) [PMID 28986522].
APEX1 interacts with MEF2A (BioGRID) [PMID 28986522]; MEIS3 (BioGRID) [PMID 28986522]; MEN1 (BioGRID) [PMID 28986522]; METTL1 (BioGRID) [PMID 26344197]; METTL14 (IntAct/BioGRID) [PMID 29507755]; METTL17 (BioGRID) [PMID 28986522]; MFAP1 (BioGRID) [PMID 34079125]; MFAP4 (BioGRID) [PMID 28986522]; MFSD1 (BioGRID) [PMID 28986522]; MFSD11 (BioGRID) [PMID 28986522]; MGA (BioGRID) [PMID 34079125]; MGRN1 (BioGRID) [PMID 28986522]; MIB2 (BioGRID) [PMID 28986522]; MICU1 (BioGRID) [PMID 28986522]; MIEF1 (BioGRID) [PMID 28986522]; MIF4GD (BioGRID) [PMID 28986522]; MIIP (BioGRID) [PMID 28986522]; MIR221 (BioGRID) [PMID 28986522]; MIR222 (BioGRID) [PMID 28986522]; MIR600HG (BioGRID) [PMID 28986522]; MLF2 (BioGRID) [PMID 28986522]; MLH1 (BioGRID) [PMID 28986522]; MLST8 (BioGRID) [PMID 28986522]; MLX (BioGRID) [PMID 28986522]; MORC2 (BioGRID) [PMID 34079125].
APEX1 interacts with MORF4L1 (IntAct) [PMID 20808282]; MORF4L2 (IntAct) [PMID 20808282]; MOSPD3 (BioGRID) [PMID 28986522]; MPHOSPH9 (BioGRID) [PMID 28986522]; MPPE1 (BioGRID) [PMID 28986522]; MPV17 (BioGRID) [PMID 28986522]; MRE11 (IntAct) [PMID 20808282]; MRPL4 (BioGRID) [PMID 28986522]; MRPL42 (BioGRID) [PMID 28986522]; MRPS22 (BioGRID) [PMID 28986522]; MRTFA (BioGRID) [PMID 28986522]; MSH5 (BioGRID) [PMID 28986522]; MSL3 (BioGRID) [PMID 28986522]; MSLN (BioGRID) [PMID 28986522]; MSN (BioGRID) [PMID 28986522]; MTAP (BioGRID) [PMID 24981860]; MTERF4 (BioGRID) [PMID 28986522]; MTO1 (BIND) [PMID 15674341]; MUTYH (BIND/IntAct/DIP/BioGRID/HPRD) [PMID 11092888, 19820168, 24209961, 28986522]; MVB12A (BioGRID) [PMID 28986522]; MVK (BioGRID) [PMID 28986522]; MXD3 (BioGRID) [PMID 28986522]; MYB (BioGRID) [PMID 28986522]; MYC (BioGRID) [PMID 36424410]; MYH9 (BioGRID) [PMID 28986522].